thyroid-stimulating hormone signaling pathway
Bos taurus, Gene Ontology annotations

A G protein-coupled receptor signaling pathway initiated by thyroid-stimulating hormone (thyrotropin) binding to its receptor on the surface of a target cell, and ending with the regulation of a downstream cellular process, e.g. transcription.

Identifier: GO:0038194
Synonyms: thyrotropin signaling pathway; TSH signaling pathway
Parent terms: is a G protein-coupled receptor signaling pathway
Aspect: biological process
Evidence codes: IEA electronic annotation; ISS sequence or structural similarity

Genes annotated directly (1):
- TSHR (thyroid stimulating hormone receptor): involved in, IEA; ISS
